# renal water transport

Organism: Sus scrofa
Source: Gene Ontology annotations
Aspect: biological process
Evidence codes: IBA biological aspect of ancestor; IEA electronic annotation; ISS sequence or structural similarity

The directed movement of water (H2O) by the renal system.

Genes annotated directly (1):
- AQP1 (aquaporin 1): involved in, IBA; IEA; ISS

Further genes annotated to more specific terms (2):
- AVPR2 (vasopressin receptor 2)
- HAS2 (hyaluronan synthase 2)

Identifier: GO:0003097
Parent terms: is a renal system process; is a water transport; part of renal water homeostasis
Child terms with annotated genes: renal water absorption (2)
